Charcot-Marie-Tooth disease dominant intermediate C
Xenopus laevis, Alliance of Genome Resources disease annotations

A Charcot-Marie-Tooth disease intermediate type that has material basis in heterozygous mutation in the YARS gene on chromosome 1p35.

Identifier: DOID:0110199
Synonyms: autosomal dominant intermediate Charcot-Marie-Tooth disease type C; Charcot-Marie-Tooth neuropathy, dominant intermediate C; CMTDIC; DI-CMTC
Parent terms: is a Charcot-Marie-Tooth disease intermediate type; is a autosomal dominant disease
Evidence codes: IEA electronic annotation

Associated genes (2):
- yars1.L (tyrosyl-tRNA synthetase 1 L homeolog): implicated via orthology, IEA based on YARS1 (Hsa)
- yars1.S (tyrosyl-tRNA synthetase 1 S homeolog): implicated via orthology, IEA based on YARS1 (Hsa)
